Organism: Homo sapiens
Source: Enrichr library GO Biological Process 2026
Set type: genes annotated to a Gene Ontology biological process
Resource: http://www.geneontology.org/

Genes (20):
- ACVRL1 (activin A receptor like type 1)
- BMP2 (bone morphogenetic protein 2)
- BMP4 (bone morphogenetic protein 4)
- ENG (endoglin)
- FGF8 (fibroblast growth factor 8)
- HAS2 (hyaluronan synthase 2)
- HEY1 (hes related family bHLH transcription factor with YRPW motif 1)
- HEY2 (hes related family bHLH transcription factor with YRPW motif 2)
- HEYL (hes related family bHLH transcription factor with YRPW motif like)
- NOTCH1 (notch receptor 1)
- OLFM1 (olfactomedin 1)
- PDCD4 (programmed cell death 4)
- RBPJ (recombination signal binding protein for immunoglobulin kappa J region)
- SNAI1 (snail family transcriptional repressor 1)
- SNAI2 (snail family transcriptional repressor 2)
- SPRY1 (sprouty RTK signaling antagonist 1)
- TBX3 (T-box transcription factor 3)
- TGFB2 (transforming growth factor beta 2)
- TGFBR1 (transforming growth factor beta receptor 1)
- TGFBR3 (transforming growth factor beta receptor 3)

Set: Cardiac Epithelial to Mesenchymal Transition (GO:0060317)
